Organism: Homo sapiens
Source: miEAA, GO Annotations indirect mature

microRNAs (252):
hsa-let-7a-5p, hsa-let-7b-5p, hsa-miR-101-3p, hsa-miR-106a-5p, hsa-miR-106b-5p, hsa-miR-10a-5p, hsa-miR-10b-5p, hsa-miR-1180-3p, hsa-miR-1185-1-3p, hsa-miR-1185-2-3p, hsa-miR-122-3p, hsa-miR-122-5p, hsa-miR-1224-3p, hsa-miR-1225-3p, hsa-miR-1226-5p, hsa-miR-1228-3p, hsa-miR-1231, hsa-miR-1233-3p, hsa-miR-1245a, hsa-miR-1247-3p, hsa-miR-1251-3p, hsa-miR-1260a, hsa-miR-1260b, hsa-miR-1267, hsa-miR-1270,
hsa-miR-1281, hsa-miR-1289, hsa-miR-129-5p, hsa-miR-1295b-3p, hsa-miR-1295b-5p, hsa-miR-1304-3p, hsa-miR-1304-5p, hsa-miR-1307-3p, hsa-miR-139-3p, hsa-miR-143-3p, hsa-miR-143-5p, hsa-miR-147a, hsa-miR-149-5p, hsa-miR-150-3p, hsa-miR-150-5p, hsa-miR-1539, hsa-miR-155-5p, hsa-miR-16-5p, hsa-miR-17-3p, hsa-miR-17-5p, hsa-miR-185-3p, hsa-miR-185-5p, hsa-miR-186-3p, hsa-miR-186-5p, hsa-miR-18a-5p,
hsa-miR-1912-3p, hsa-miR-1914-3p, hsa-miR-197-3p, hsa-miR-1976, hsa-miR-20a-5p, hsa-miR-20b-5p, hsa-miR-215-3p, hsa-miR-219a-1-3p, hsa-miR-2276-5p, hsa-miR-25-3p, hsa-miR-25-5p, hsa-miR-2681-3p, hsa-miR-299-3p, hsa-miR-302a-3p, hsa-miR-302b-3p, hsa-miR-302c-3p, hsa-miR-302d-3p, hsa-miR-302e, hsa-miR-3064-5p, hsa-miR-3065-3p, hsa-miR-3130-5p, hsa-miR-3133, hsa-miR-3135b, hsa-miR-3176, hsa-miR-3178,
hsa-miR-3184-5p, hsa-miR-3186-5p, hsa-miR-3190-3p, hsa-miR-3190-5p, hsa-miR-3193, hsa-miR-3194-3p, hsa-miR-3198, hsa-miR-32-5p, hsa-miR-320a-3p, hsa-miR-335-5p, hsa-miR-363-3p, hsa-miR-3650, hsa-miR-3652, hsa-miR-3663-5p, hsa-miR-3664-5p, hsa-miR-367-3p, hsa-miR-367-5p, hsa-miR-372-3p, hsa-miR-373-3p, hsa-miR-378a-5p, hsa-miR-383-3p, hsa-miR-3911, hsa-miR-3922-3p, hsa-miR-3926, hsa-miR-3940-3p,
hsa-miR-423-5p, hsa-miR-4252, hsa-miR-4265, hsa-miR-4267, hsa-miR-4294, hsa-miR-4296, hsa-miR-4309, hsa-miR-4322, hsa-miR-4423-5p, hsa-miR-4430, hsa-miR-4438, hsa-miR-4482-5p, hsa-miR-4485-5p, hsa-miR-4509, hsa-miR-4531, hsa-miR-4534, hsa-miR-4638-5p, hsa-miR-4639-3p, hsa-miR-4640-5p, hsa-miR-4662a-5p, hsa-miR-4668-5p, hsa-miR-4676-5p, hsa-miR-4683, hsa-miR-4695-3p, hsa-miR-4701-5p,
hsa-miR-4708-5p, hsa-miR-4711-3p, hsa-miR-4726-5p, hsa-miR-4731-5p, hsa-miR-4744, hsa-miR-4755-3p, hsa-miR-4757-5p, hsa-miR-4770, hsa-miR-4772-3p, hsa-miR-4778-3p, hsa-miR-4786-5p, hsa-miR-4793-3p, hsa-miR-4794, hsa-miR-4799-5p, hsa-miR-484, hsa-miR-498-5p, hsa-miR-5001-3p, hsa-miR-500a-3p, hsa-miR-500b-3p, hsa-miR-504-3p, hsa-miR-508-5p, hsa-miR-5089-5p, hsa-miR-512-3p, hsa-miR-5194, hsa-miR-519d-3p,
hsa-miR-520a-3p, hsa-miR-520b-3p, hsa-miR-520c-3p, hsa-miR-520d-3p, hsa-miR-520e-3p, hsa-miR-520g-3p, hsa-miR-520h, hsa-miR-526b-3p, hsa-miR-541-3p, hsa-miR-548s, hsa-miR-548u, hsa-miR-5589-5p, hsa-miR-5591-3p, hsa-miR-562, hsa-miR-564, hsa-miR-5683, hsa-miR-5691, hsa-miR-5693, hsa-miR-5697, hsa-miR-5698, hsa-miR-571, hsa-miR-575, hsa-miR-576-3p, hsa-miR-582-5p, hsa-miR-593-5p,
hsa-miR-6088, hsa-miR-6131, hsa-miR-619-5p, hsa-miR-620, hsa-miR-640, hsa-miR-644a, hsa-miR-6499-3p, hsa-miR-6501-5p, hsa-miR-6504-3p, hsa-miR-6504-5p, hsa-miR-6505-3p, hsa-miR-6506-5p, hsa-miR-6508-3p, hsa-miR-6513-3p, hsa-miR-6514-5p, hsa-miR-654-5p, hsa-miR-655-5p, hsa-miR-658, hsa-miR-660-3p, hsa-miR-661, hsa-miR-664a-5p, hsa-miR-6722-5p, hsa-miR-6734-5p, hsa-miR-6735-3p, hsa-miR-6736-3p,
hsa-miR-6738-5p, hsa-miR-6744-3p, hsa-miR-6749-3p, hsa-miR-6769a-5p, hsa-miR-6769b-5p, hsa-miR-6773-3p, hsa-miR-6776-5p, hsa-miR-6778-3p, hsa-miR-6783-5p, hsa-miR-6787-3p, hsa-miR-6790-3p, hsa-miR-6791-3p, hsa-miR-6793-3p, hsa-miR-6794-3p, hsa-miR-6805-3p, hsa-miR-6807-5p, hsa-miR-6814-5p, hsa-miR-6821-3p, hsa-miR-6822-3p, hsa-miR-6829-3p, hsa-miR-6833-5p, hsa-miR-6834-5p, hsa-miR-6836-3p, hsa-miR-6843-3p, hsa-miR-6848-3p,
hsa-miR-6850-3p, hsa-miR-6858-3p, hsa-miR-6861-5p, hsa-miR-6875-3p, hsa-miR-6878-3p, hsa-miR-6879-3p, hsa-miR-7151-3p, hsa-miR-7161-5p, hsa-miR-744-3p, hsa-miR-760, hsa-miR-766-3p, hsa-miR-767-5p, hsa-miR-769-3p, hsa-miR-7703, hsa-miR-8055, hsa-miR-8057, hsa-miR-8069, hsa-miR-8079, hsa-miR-8082, hsa-miR-8087, hsa-miR-877-3p, hsa-miR-891a-3p, hsa-miR-92a-2-5p, hsa-miR-92a-3p, hsa-miR-92b-3p,
hsa-miR-93-5p, hsa-miR-939-3p

microRNA set: store-operated calcium entry (GO:0002115)
